# protein localization involved in establishment of planar polarity

Organism: Canis lupus familiaris
Source: Gene Ontology annotations
Aspect: biological process
Evidence codes: IEA electronic annotation

Any process in which a protein is transported to, and/or maintained in, a specific location in a cell that contributes to the establishment of planar polarity.

Genes annotated directly (1):
- NPHP1 (nephrocystin 1): involved in, IEA

Identifier: GO:0090251
Synonyms: protein localisation involved in establishment of planar polarity
Parent terms: is a intracellular protein localization; part of establishment of planar polarity
